Organism: Rattus norvegicus
Source: Reactome, Enrichment Map gene sets
Note: members projected from human orthologs

Genes (4):
Sos1, Irs2, Grb2, Irs1

Pathway: SOS-mediated signalling
Identifier: 10184003
